Cataract
Homo sapiens, DisGeNET, all sources

UMLS: C0086543
Class: Acquired Abnormality

Score 0.3 or more (37):
CRYGD MIP CRYAA CRYAB GALK1 GJA8 PITX3 CRYGS CRYGC PAX6 CRYBB1 SLC4A4 GALT LIM2 COL2A1 TDRD7 CPAMD8 AKR1B1 DHCR7 ERCC6 HSF4 SC5D SLC2A1 SLC33A1 COL18A1
BFSP2 MYH9 VIM PITX2 INTS1 ALDH3A1 ATM ATP2B1 PISD TKFC NDRG2 MIR221

Score 0.1 to 0.3 (542):
CRYBB2, FTL, LOXL1, MAF, OCRL, OPA3, COL4A1, CRYBA4, ABHD12, ACTB, DMPK, FOXE3, SLC16A12, JAG1, AKT1, BDNF, CYP27A1, ERCC2, GJA1, HLA-B, IL10, NHS, OPA1, PIK3CA, ALDH18A1,
TGFBI, WRN, EBP, IARS2, AGK, DHDDS, CLPB, TBC1D20, AHR, ALDOB, BUB1B, COMT, DNMT1, FBN1, KCNJ13, SMAD4, MT-CO1, MT-CO3, PEX13, POLG, CLRN1, XPC, PLOD3, CTDP1, GJB6,
RAB3GAP1, RAB18, AIPL1, RAB3GAP2, GEMIN4, INPP5K, P3H2, NOD2, FAR1, VSX2, ABCA4, AGA, ALX3, SLC25A4, APC, AIRE, FAS, ARL3, ARSL, ARVCF, RERE, ATP6V1A, ATP6V1B2, BBS1, BBS2,
BCS1L, BMP4, BRCA1, BRCA2, BUB1, C4A, CA4, CA8, CBS, CENPF, ERCC8, CLN3, CCR1, CNGB1, CNGA1, COL4A3, COL4A4, COL5A1, COL7A1, COL9A1, COL9A2, COL9A3, COL11A1, COX7B, CPT2,
CREBBP, CRX, VCAN, DAG1, DDB2, DGUOK, DKC1, DYNC1H1, DPAGT1, EPHA2, ELN, EP300, ERCC1, ERCC3, ERCC4, ERCC5, FANCA, FANCC, FANCD2, FANCE, BPTF, FANCB, FANCF, FANCG, FKTN,
FGF3, FGF5, FH, FOXC1, FOXC2, FLI1, FLNA, FLNB, KDSR, GABRD, B4GALNT1, GFER, GJA3, GJB3, GLA, GNAS, GP1BB, GSN, GSTM1, GTF2I, GUCA1B, GUCY2D, HARS1, HBB, HCCS,
HLA-A, HLA-DRB1, HMX1, HNRNPA1, HNRNPA2B1, HSPG2, IDH3A, IDH3B, RBPJ, IL12A, IMPDH1, KCNH1, KIF11, KRT6A, KRT6B, KRT16, KRT17, KRT81, KRT83, KRT86, LAMA3, LIG4, LIMK1, LMNA, LMX1B,
LRP4, LRP5, LTBP2, MAK, MEFV, KMT2A, MMP1, ALDH6A1, MT-CO2, MT-ND1, MT-ND4, MT-ND5, MT-ND6, MT-TE, MT-TF, MT-TH, MT-TK, MT-TL1, MT-TQ, MT-TS1, MT-TS2, MT-TW, MVK, MYO7A, NAGA,
NDP, NEK2, NEU1, NF2, TONSL, NOTCH1, NOTCH2, NPHP1, NRL, SIX6, OTX2, PAH, PARN, PCYT1A, PDE6A, PDE6G, PDE6B, PEX1, PEX6, PEX7, PEX10, PEX12, PEX14, PHYH, PIK3R1,
PMM2, PTCH1, PTEN, PTH, PTH1R, PEX19, PEX2, PEX5, RAD21, RAD51, RAD51C, RB1, RBP3, PRPH2, DPF2, RFC2, RGR, RHO, RLBP1, ROM1, RP9, RP1, RP2, RPGR, RPE65,
RPS6KA3, RREB1, RS1, SAG, SALL1, SDHB, SDHC, SDHD, SKI, SLC19A1, SMARCA4, SMARCB1, SMARCC2, SMARCE1, SOX4, SOX11, STAT4, TBX1, TCOF1, TERC, TERT, TFAP2A, TLR4, TUB, TULP1,
HIRA, UFD1, USH2A, VCP, VHL, VLDLR, BEST1, CLIP2, WNT3, WT1, XPA, XRCC2, CNBP, ALMS1, ALX1, IFT88, USP9X, SMC1A, NAA10, ARID1A, KLRC4, GNPAT, OFD1, PEX3, KCNAB2,
IKBKG, CASK, PTCH2, STX16, EED, PEX11B, PROM1, BAZ1B, USP8, SMC3, PRPF4, PRPF3, BUB3, LARGE1, LRAT, GCM2, TRIP13, LONP1, RECQL4, PEX16, CYP7B1, POLR1C, GTF2IRD1, SEC24C, IQCB1,
CEP57, IFT140, DHX38, ZEB2, FIG4, HNRNPDL, NR2E3, DNM1L, USH1C, PQBP1, LPAR6, SLC25A13, TOPORS, RXYLT1, YAP1, MAD2L2, MERTK, SEC23B, CIB2, POMT1, MAB21L2, PRPF8, TBR1, PLK4, SDCCAG8,
PNPLA6, B4GAT1, POLR3A, POLG2, RNF13, CEP164, ARSG, SNRNP200, PMPCA, VPS13A, RPGRIP1L, SMCHD1, ARHGEF18, CRB1, ARL2BP, PRPF6, FSCN2, NIPBL, COG4, WHRN, PRPF31, ZBTB20, IFT54, ABCA12, IFT172,
PTPN22, PHGDH, TINF2, TBL2, ELP4, NPHP3, B9D1, INVS, HTRA2, FLVCR1, UBE2T, GMPPB, POMT2, PSAT1, SLC40A1, SCAPER, RRM2B, IMPG2, WDPCP, POLR1D, TMEM216, DACT1, SUFU, RTEL1, ERAP1,
ATP8A2, ADAMTSL4, NDUFB11, DLL4, CNGB3, TRIM44, AHI1, BCOR, NSUN2, MKS1, DYNC2I1, FANCL, ANO10, WRAP53, RFWD3, CEP55, SETD5, ATAD3A, FANCI, NOP10, POMGNT1, NHP2, PEX26, VAC14, SPATA7,
KIZ, HDAC8, KLHL7, BTNL2, INPP5E, TWNK, RPGRIP1, SALL4, TBC1D24, SHROOM4, ARID1B, ARHGAP31, WDR35, CC2D2A, IFT80, DOCK6, KIAA1549, FANCM, GBA2, SLC7A14, EPG5, WDR19, TRPV4, AGBL5, TRAPPC11,
ZNF335, PRDM16, CDH23, XYLT2, SEMA4A, SIL1, NMNAT1, PCDH15, ALG8, CCDC28B, FKRP, FYCO1, TMEM231, SRD5A3, USB1, DYNC2H1, PALB2, ZNF408, CSPP1, TCTN2, UBA5, PDZD7, CTC1, CEP290, B9D2,
ADAMTS10, MED25, JAM3, BRIP1, ADGRV1, ARL6, CEP78, FAM161A, BLTP1, POMK, PHF6, TMEM107, SLX4, LOXL3, POMGNT2, WDR73, USP45, ALG2, TUBGCP6, PNPT1, DYNC2I2, TMEM67, NEK9, CHRDL1, CDHR1,
BBIP1, REEP6, KRT71, NACC1, KRT74, TTC8, USH1G, WDR81, GJB4, ZNF513, HGSNAT, AMER1, B3GLCT, RDH12, KRT25, DSG4, B3GALNT2, IL23R, ESCO2, CFAP418, LCA5, ARID2, LIPH, ATOH7, JMJD1C,
NPHP4, KCTD1, EOGT, SUMF1, UBAC2, RSPO2, RD3, EYS, TUBB2B, CERKL, PCARE, GDF6, GTF2H5, CRPPA, PRCD, KLLN, IL12A-AS1

Score below 0.1, mostly text-mined (299):
G6PD, GSTT1, TGFB2, CAT, CRYBA1, VEGFA, XRCC1, SIRT1, MMP9, TGFB1, CRYBB3, FN1, NFE2L2, PLXNA2, SOD1, BCL2, CRYGA, GABPA, GCNT2, HP, IL1B, IL6, LSS, MAPK3, TP53,
PRDX6, KEAP1, SIPA1L3, HPGDS, CHMP4B, AGER, APOE, BFSP1, BLM, CASP1, COL4A5, CRYGB, ACE, DNM2, EFNA5, EGFR, ESR1, FDFT1, IFNG, IGF1, CXCL8, INS, KLC1, MMP2, PCNA,
VIT, PIK3CB, PIK3CD, PIK3CG, RNASE3, CCL2, ST3GAL4, SOD2, SOX2, SPARC, SPP1, TIMP1, TPT1, ADAM9, KCNQ1OT1, PLXNA3, CHPT1, FTO, GSTO2, TMEM114, MIR15A, MIR204, MIR23B, MIR34A, PSC,
A2M, NAT2, AFM, ALB, ALDH1A1, AMD1, AMD1P2, APEH, APEX1, ARSA, ATP2B2, ALDH7A1, AXL, BCL2L2, BMP7, DST, CALCR, CAPN2, CASP3, CASR, FLVCR2, CD14, CD19, CD81, CDKN2A,
CNP, CNTF, COL4A2, COL4A6, CPE, CRP, CRYM, CRYZ, CCN2, CTSD, CYLD, CYP19A1, CYP51A1, DECR1, TIMM8A, EGF, ELANE, STOM, EPHA1, ETV5, FGF2, FOXO1, FXN, MTOR, GH1,
GJB2, UTS2R, GPT, GSPT1, GSTM2, GSTM3, GSTP1, HGD, HIF1A, HSF1, HSPA1B, HSPA1L, HSPA4, HSPB1, HSPB2, TNC, IAPP, IFNGR1, IL2, IL2RG, IL4, IL9, IL15, IL17A, IDO1,
INPP5B, KCNQ1, KLRB1, KRT1, MBNL1, MEF2C, MAP3K1, AFF1, NR3C2, MSRA, MTHFR, NGF, NOS1, NOS2, NT5E, OGG1, SERPINE1, PCOS1, ABCB1, PHEX, PLA2G4A, PON1, PPARG, PRL, PSEN1,
PTGS2, PTPN11, PTX3, RAC1, OPN1LW, REN, RPL21, RPS6KB2, ACSM3, CCL4, CCL16, SELP, SLC5A2, SLC6A8, SLC7A2, SNCA, SOD3, CAPN15, SORD, SPG7, TACR3, TCP1, TRD, TGFA, TGFB3,
TGM2, THBS2, TIMP2, TIMP3, TIMP4, TNF, TPM2, TXN, TYR, UCHL1, LAT2, WFS1, WNT2, XRCC5, ZAP70, MCOPCT1, SLC14A2, UBL4A, FZD4, CHST1, HSPB3, TAF1A, RGN, SELENOF, GSTO1,
CCL4L2, IPO13, KMT2B, GIT2, MFN2, MED13, WASF2, SPRY2, SEC23A, TXNIP, PMVK, PPARGC1A, NCOA6, KIF1B, ARC, DNMBP, RPL13A, CABIN1, PRDX5, TXN2, MRPL13, SOX8, CRYL1, TRNT1, MSRB1,
IL17D, PANK4, PACC1, POLR3B, MYDGF, TRPV5, RHOJ, CFAP97, RIC1, DMRTA1, TNMD, TRPM3, WDR87, HYCC1, NLRP12, OPN4, NLRP3, SLC26A8, MRGPRX3, SLC16A10, CALR3, DMBX1, FBLN7, SLCO6A1, TRIM69,
OR2AG1, UNC45B, SIX5, PLB1, IL27, PCSK9, PYDC1, GSTK1, MALAT1, TBPL2, NANOGP8, CCL4L1, MIR181A2, MIR214, XRCC6P5, MIR378A, POTEF, SOD2-OT1, MFT2, MIR4328, LINC01672, LOC102724652, PERCC1, RN7SL263P
